# Adrenal Gland Neoplasms

Organism: Homo sapiens
Source: Harmonizome dataset CTD Gene-Disease Associations
Set type: disease
Association: gene-disease associations by manual literature curation
Measurement: association by literature curation

Genes (13):
RB1, CDC42, CTNNB1, GNRH1, GNRHR, GNAS, PTGS2, TP53, TSHR, PRKACA, CDKN2A, TRIM24, DHRS3

Link: http://ctdbase.org/detail.go?type=disease&acc=MESH:D000310
